# layer formation in cerebral cortex

Organism: Homo sapiens
Source: Harmonizome dataset GO Biological Process Annotations
Set type: biological process
Association: gene-biological process associations from curated gene annotations
Measurement: association by literature curation

The detachment of cells from radial glial fibers at the appropriate time when they cease to migrate and form distinct layer in the cerebral cortex. (Gene Ontology, GO_0021819)

Genes (11):
- CTNNB1 (catenin beta 1)
- ADGRG1 (adhesion G protein-coupled receptor G1)
- LRP8 (LDL receptor related protein 8)
- NR2E1 (nuclear receptor subfamily 2 group E member 1)
- RELN (reelin)
- DAB2IP (DAB2 interacting protein)
- CDK5R2 (cyclin dependent kinase 5 regulatory subunit 2)
- MBOAT7 (membrane bound acylglycerophosphatidylinositol O-acyltransferase MBOAT7)
- CDK5 (cyclin dependent kinase 5)
- CDK5R1 (cyclin dependent kinase 5 regulatory subunit 1)
- PAFAH1B1 (platelet activating factor acetylhydrolase 1b regulatory subunit 1)

Link: http://amigo.geneontology.org/amigo/term/GO:0021819
